GO term: Wnt signalosome
Species: Sus scrofa
Database: Gene Ontology annotations
Description: A multiprotein protein complex containing membrane-localized Wnt receptors and cytosolic protein complexes, which is capable of transmitting the Wnt signal. Contains at least a Wnt protein, LRP5 or LRP6, a member of the Frizzled (Fz) family, Axin and and a Dishevelled (DVL) protein.
Identifier: GO:1990909
Synonyms: LRP5/6 signalosome; Wnt signalosome complex; Wnt-LRP5/6 signalosome
Parent terms: is a protein-containing complex
Aspect: cellular component
Evidence codes: IEA electronic annotation

Genes annotated directly: part of, IEA (8):
LRRK2, CTNNB1, LRP6, DVL1, AXIN1, ADGRA2, RECK, DVL3
